GO term: intracellular organelle lumen
Species: Homo sapiens
Database: Gene Ontology annotations
Description: An organelle lumen that is part of an intracellular organelle.
Identifier: GO:0070013
Parent terms: is a organelle lumen; part of intracellular organelle
Child terms with annotated genes: mitochondrial matrix (557); vacuolar lumen (179); endoplasmic reticulum lumen (339); Golgi lumen (108); endosome lumen (44); microbody lumen (51); organelle envelope lumen (103); nuclear lumen (4327); cytoplasmic vesicle lumen (330); endocytic vesicle lumen (22); endosomal intralumenal vesicle lumen (1); tertiary granule lumen (55); ficolin-1-rich granule lumen (125)
Aspect: cellular component
Further genes annotated only to more specific terms: 5634
Evidence codes: IEA electronic annotation

Genes annotated directly: located in, IEA (6):
- TXNDC5 (thioredoxin domain containing 5)
- BRCA1 (BRCA1 DNA repair associated)
- SUOX (sulfite oxidase)
- METTL17 (methyltransferase like 17)
- TRAP1 (TNF receptor associated protein 1)
- TTC5 (tetratricopeptide repeat domain 5)
